GO term: RNA catabolic process
Species: Schizosaccharomyces pombe
Database: Gene Ontology annotations
Description: The chemical reactions and pathways resulting in the breakdown of RNA, ribonucleic acid, one of the two main type of nucleic acid, consisting of a long, unbranched macromolecule formed from ribonucleotides joined in 3',5'-phosphodiester linkage.
Identifier: GO:0006401
Synonyms: RNA breakdown; RNA catabolism; RNA degradation
Parent terms: is a RNA metabolic process; is a nucleic acid catabolic process
Child terms with annotated genes: mitochondrial RNA catabolic process (5); mRNA catabolic process (106); rRNA catabolic process (18); snRNA catabolic process (2); sno(s)RNA catabolic process (3); tRNA decay (18); DNA replication, removal of RNA primer (6); polyadenylation-dependent RNA catabolic process (4); RNA surveillance (51); CUT catabolic process (10); lncRNA catabolic process (1); siRNA catabolic process (5)
Aspect: biological process
Evidence codes: IBA biological aspect of ancestor; IDA direct assay; IEA electronic annotation; IMP mutant phenotype

Genes annotated directly (9):
- dbr1 (RNA lariat debranching enzyme Dbr1): involved in, IBA
- dis3 (3'-5' exoribonuclease subunit Dis3): involved in, IDA PMID:29906447
- lcl3 (mitochondrial nuclease Lcl3, implicated in DNA repair): involved in, IBA
- mpp6 (nuclear exosome-associated RNA binding protein Mpp6): involved in, IDA PMID:29906447
- mtl1 (exosome RNA helicase subunit Mtl1): involved in, IEA; IBA
- mtr4 (TRAMP complex ATP-dependent RNA helicase subunit Mtr4): involved in, IDA PMID:29906447; IEA; IBA
- rnh1 (ribonuclease H Rnh1): involved in, IMP PMID:29622660
- rnh201 (ribonuclease H2 complex subunit Rnh201): involved in, IMP PMID:29622660; IEA
- rnh202 (ribonuclease H2 complex subunit): involved in, IBA

Genes annotated directly: involved in, IEA (6):
cbc2 dis32 rnh203 rrp43 ski2 ski3

Shown not to apply (2):
- rpm1 (3' ssRNA-specific 3'-to-5' exonuclease): involved in, IMP PMID:18304578
- rpm2 (ATP-dependent RNA helicase Rpm2): involved in, IMP PMID:18304578

Further genes annotated to more specific terms (114):
- air1 (TRAMP complex zinc knuckle subunit Air1)
- caf1 (CCR4-NOT core DEDD family RNase subunit Caf1)
- cbc1 (nuclear cap-binding complex large subunit)
- cbc3 (RNA cap binding protein cbc3)
- ccr4 (CCR4-Not complex subunit Ccr4)
- cid1 (terminal uridylyltransferase Cid1)
- cid11 (poly(A) polymerase Cid11)
- cid13 (cytoplasmic poly(A) polymerase Cid13)
- cid14 (TRAMP complex poly(A) polymerase subunit Cid14)
- cid16 (poly(A) polymerase Cid16)
- crt10 (WD repeat protein Crt10, involved in ribosomal RNA decay)
- csl4 (exosome subunit Csl4)
- cti1 (Cut3-interacting exosome subunit Cti1)
- ctr1 (protein ctr1)
- cue2 (SMR domain-containing protein)
- cul4 (CLRC complex subunit, cullin 4)
- dbp2 (DEAD-box ATP-dependent RNA helicase DBP2)
- dcp1 (mRNA-decapping complex regulatory subunit Dcp1)
- dcp2 (mRNA-decapping complex catalytic subunit Dcp2)
- ddb1 (protein Ddb1)
- dhp1 (5'-3' exoribonuclease Dhp1)
- din1 (RNA NAD-cap (NAD-forming) hydrolase/RNA pyrophosphohydrolase Din1)
- dna2 (DNA replication endonuclease-helicase Dna2)
- dom34 (translation release factor eRF1 family protein)
- eap1 (eIF4E-associated protein Eap1)
- ebs1 (EST1 family protein)
- edc1 (protein Edc1)
- edc3 (mRNA-decapping enhancer Edc3)
- erh1 (protein erh1)
- exo2 (exonuclease II Exo2)
- fal1 (ATP-dependent RNA helicase)
- hbs1 (translation release factor complex GTPase subunit)
- hrb1 (RNA-binding and mRNA export factor)
- iss1 (fip1-like pre-mRNA polyadenylation factor)
- iss10 (protein Iss10)
- lsm1 (mRNA-decapping complex subunit Lsm1)
- lsm4 (U6 snRNP-associated protein Lsm4)
- lsm7 (U6 snRNP-associated protein Lsm7)
- mam33 (Mam33 family protein)
- mlo3 (RNA-binding protein Mlo3)
- mmi1 (YTH family RNA-binding protein Mmi1)
- mms1 (E3 ubiquitin ligase complex subunit Mms1)
- mnh1 (protein mago nashi)
- mni1 (protein mni1)
- mot2 (CCR4-Not complex subunit Mot2)
- mpf1 (meiotic PUF family protein 1)
- mpf2 (meiotic pumilio family RNA-binding protein Mpf2)
- mrt4 (mRNA turnover and ribosome assembly protein Mrt4)
- mtr3 (exosome complex component mtr3)
- nab2 (poly(A)-binding protein Nab2)
- nhm1 (m7G(5')pppN diphosphatase)
- not1 (CCR4-Not complex subunit Not1)
- not11 (protein Not11)
- not2 (CCR4-Not complex subunit Not2)
- not3 (CCR4-Not complex subunit Not3/5)
- nrl1 (NRDE-2 family protein)
- pab2 (poly(A)-binding protein Pab2)
- pabp (major poly(A) binding protein Pabp/Pab1)
- pac1 (double-strand-specific ribonuclease Pac1)
- pan2 (poly(A)-specific ribonuclease complex subunit Pan2)
- pan3 (poly(A)-specific ribonuclease complex subunit Pan3)
- pdc1 (protein pdc1)
- pdc2 (topoisomerase II-associated deadenylation-dependent mRNA-decapping factor)
- pet127 (RNA metabolism pathway protein Pet127)
- pfh1 (DNA repair and recombination protein)
- pir2 (C2H2-type zinc finger domain-containing protein)
- pla1 (mRNA cleavage and polyadenylation specificity factor poly(A) polymerase Pla1)
- pnn1 (putative pinin-like protein ppn1)
- pof8 (LARP7 family RNA-binding protein Pof8/Lar7)
- pop8 (RNase P and RNase MRP subunit Pop8)
- ppk26 (PAN complex subunit Ppk26)
- pud1 (pseudouridine-5'-phosphatase Pud1)
- puf1 (RNA-binding protein)
- puf2 (pumilio family RNA-binding protein Puf2)
- puf3 (pumilio family RNA-binding protein Puf3)
- puf4 (RNA-binding protein)
- puf5 (pumilio family RNA-binding protein Puf5)
- rad2 (FEN-1 endonuclease Rad2)
- rcd1 (CCR4-NOT complex subunit Rcd1)
- rec14 (Ski complex WD repeat subunit Ski8)
- red1 (protein Red1)
- red5 (zinc finger CCCH domain-containing protein)
- rex2 (RNA exonuclease)
- rmn1 (MTREC (exosome adaptor) complex RNA-binding subunit Rmn1)
- rmp1 (ribonuclease MRP complex subunit)
- rna15 (RNA-binding protein)
- rrp4 (exosome subunit Rrp4)
- rrp40 (exosome subunit Rrp40)
- rrp41 (exosome 3'-5' phosphorolytic exoribonuclease Rrp41)
- rrp42 (exosome subunit Rrp42)
- rrp45 (exosome subunit Rrp45)
- rrp46 (exosome subunit Rrp46)
- rrp6 (exosome 3'-5' exoribonuclease subunit Rrp6)
- rsm1 (zinc finger C3HC-type containing RNA export factor Rsm1)
- ski7 (ski complex-interacting GTPase)
- snd1 (tudor domain and nuclease, Snd1)
- SPOM_SPBC15D4.11C (Mam33 family protein)
- SPOM_SPBC609.01 (Dis3-like exonuclease family protein)
- SPOM_SPBC9B6.11C (CCR4/nocturin family endoribonuclease)
- SPOM_SPCC1020.07 (pseudouridine-5'-phosphatase)
- srp2 (guard protein for 5'-capping of pre-mRNAs Srp2/Npl3)
- ste13 (DExD/H-box ATP-dependent RNA helicase DHH1)
- sts5 (Dis3L2-like 3'-5'-exoribonuclease)
- sup35 (eRF3-like class 2 translation release factor sup35)
- swt1 (RNA endoribonuclease)
- tif45 (translation initiation factor eIF4E tif45)
- tif452 (translation initiation factor eIF4E, 4F complex E subunit)
- tol1 (3'(2'),5'-bisphosphate nucleotidase/inositol-1,4-bisphosphate 1-phosphatase)
- ubi4 (ubiquitin)
- upf1 (ATP-dependent RNA helicase Upf1)
- upf2 (nonsense-mediated decay protein Upf2)
- upf3 (protein upf3)
- vts1 (RNA hairpin-binding protein)
- zfs1 (zinc finger protein)
